GO term: cysteine-tRNA ligase activity
Species: Caenorhabditis elegans
Database: Gene Ontology annotations
Description: Catalysis of the reaction: ATP + L-cysteine + tRNA(Cys) = AMP + diphosphate + L-cysteinyl-tRNA(Cys).
Identifier: GO:0004817
Synonyms: cysteinyl-tRNA synthetase activity
Parent terms: is a aminoacyl-tRNA ligase activity
Aspect: molecular function
Evidence codes: IEA electronic annotation

Genes annotated directly (1):
- cars-1 (Cysteine--tRNA ligase, cytoplasmic): enables, IEA
